Organism: Mus musculus
Source: Mouse Genome Informatics, Mammalian Phenotype annotations of single-gene genotypes

Genes whose perturbation gives this phenotype (1):
- Prdm11 (PR domain containing 11): Prdm11<tm1.1Ahl>/Prdm11<tm1.1Ahl> PMID:23978475

Phenotype: decreased megakaryocyte progenitor cell number
decrease in the number of the progenitor cells of the thrombocytic (platelet) line of cells
Identifier: MP:0020464
Synonyms: decreased CFU-Mk number; decreased colony forming unit megakaryocyte number; decreased megacaryoblast number; decreased megakaryoblast number; decreased promegacaryocyte number; reduced megacaryocyte progenitor cell number
Parent terms: is a abnormal megakaryocyte progenitor cell number
